# increased pituitary hormone level

Organism: Mus musculus
Source: Mouse Genome Informatics, Mammalian Phenotype annotations of single-gene genotypes

greater than the expected amount of any of the pituitary hormones in the blood or tissues

Genes whose perturbation gives this phenotype (2):
- Cpe (carboxypeptidase E): Cpe<fat>/Cpe<fat> PMID:9144234
- Drd2 (dopamine receptor D2): Drd2<tm1Mok>/Drd2<tm1Mok> PMID:9140068

Further genes annotated to more specific terms (122):
4931414P19Rik, Acd, Adra1b, Adrm1, Afp, Agpat1, Agtr2, Anxa1, Ar, Armc5, Bcl2l2, Bmyc, Cdkn2d, Chst8, Cnr1, Cort, Cpeb3, Csnk1g2, Cyp11a1, Cyp11b1, Cyp19a1, Dhh, Dio2, Dio3, Dmd,
Duox2, Esr1, Esr2, Faap100, Fancf, Fancl, Fgf21, Foxa1, Foxe1, Foxo3, Fshb, Fshr, Gabbr1, Gdf9, Ggt1, Ghr, Gnrh1, Gnrhr, Gpr3, Grid2, Hnf1a, Hoxa5, Hsd17b1, Hsd17b3, Htr2c,
Igf1, Inha, Inhba, Inhbb, Kit, Lama2, Leap2, Lep, Lhcgr, Lhx9, Lmna, Mark2, Mc2r, Mex3c, Mir505, Mirc33, Mkrn3, Mrap, Mrc1, Ncoa1, Nkx2-1, Nos1, Nos2, Npc1, Npffr1,
Npy2r, Nr3c1, Ntrk2, Nupr1, Olfm1, Pax8, Pcyt1b, Pgr, Pik3cb, Plk4, Prl3c1, Prlr, Psen1, Ptdss2, Ptgs2, repro19, Runx2, Scg5, Serpina6, Six5, Slc16a2, Slc26a7, Slc30a10, Slc5a5, Sst,
Sstr2, Star, Stat5b, Taf4b, Tg, Tgfbr3l, Thra, Thrb, Tlr2, Tmco1, Tpo, Trh, Trim37, Tsc22d3, Tshr, Ucn2, Usp26, Utp14b, Vdr, Xpa, Zglp1, Zmpste24

Identifier: MP:0003973
Synonyms: increased pituitary levels of pituitary hormone
Parent terms: is a abnormal pituitary hormone level; is a increased hormone level
Child terms with annotated genes: increased circulating pituitary hormone level (105); increased adrenocorticotropin level (21); increased follicle stimulating hormone level (46); increased luteinizing hormone level (40); increased thyroid-stimulating hormone level (20); increased growth hormone level (19); increased prolactin level (9)
